# TG(18:3(9Z,12Z,15Z)/14:1(9Z)/22:5(7Z,10Z,13Z,16Z,19Z))

Organism: Homo sapiens
Source: Harmonizome dataset HMDB Metabolites of Enzymes
Set type: metabolite
Association: protein-metabolite associations by manual literature curation
Measurement: association by literature curation

Genes (34):
MTTP, CES1, APOA4, LPL, CETP, APOA5, LIPC, CD36, PLB1, LIPF, PNPLA3, PNPLA4, APOA1, APOB, CPT1B, MOGAT2, MGLL, LIPG, CEL, P4HB, DGAT1, SLC27A1, APOC3, DGAT2, LIPE,
PNLIPRP1, MOGAT1, CPT1A, PNLIPRP2, PNLIP, MOGAT3, APOE, CPT2, LIPA

Link: http://www.hmdb.ca/metabolites/HMDB55201
